Set: cation transmembrane transport (GO:0098655)
Species: Drosophila melanogaster
Database: FlyEnrichr library GO Biological Process 2018
Set type: genes annotated to a Gene Ontology biological process

Genes (14):
- Nha2 (Na[+]/H[+] hydrogen antiporter 2)
- Piezo (piezo)
- nAChRalpha2 (nicotinic Acetylcholine Receptor alpha2)
- Nha1 (Na[+]/H[+] hydrogen antiporter 1)
- CG7255 (uncharacterized protein)
- CG5535 (uncharacterized protein)
- Rh50 (Rh50)
- Amt (Ammonium transporter)
- slif (slimfast)
- trp (transient receptor potential)
- nAChRalpha1 (nicotinic Acetylcholine Receptor alpha1)
- Tpc1 (Thiamine pyrophosphate carrier protein 1)
- Trpm (Transient receptor potential cation channel, subfamily M)
- Tpc2 (Thiamine pyrophosphate carrier protein 2)
